GO term: hexose transmembrane transport
Species: Danio rerio
Database: Gene Ontology annotations
Description: The process in which hexose is transported across a membrane. Hexoses are aldoses with a chain of six carbon atoms in the molecule.
Identifier: GO:0008645
Parent terms: is a monosaccharide transmembrane transport
Child terms with annotated genes: fructose transmembrane transport (6); hexose import across plasma membrane (12); D-glucose transmembrane transport (12)
Aspect: biological process
Evidence codes: IEA electronic annotation

Genes annotated directly: involved in, IEA (6):
- slc5a9 (solute carrier family 5 member 9)
- slc5a10 (solute carrier family 5 member 10)
- slc2a6 (solute carrier family 2 member 6)
- fdft1 (farnesyl-diphosphate farnesyltransferase 1)
- slc2a9l2 (solute carrier family 2 member 9, like 2)
- slc2a13b (solute carrier family 2 member 13b)

Further genes annotated to more specific terms (14):
slc2a3a, slc2a1c, slc2a11b, slc2a12, slc2a11a, slc2a10, slc45a1, slc2a1b, slc2a3b, alms1, slc2a9l1, slc2a15a, slc2a5, slc60a2b
